single-stranded DNA binding
Homo sapiens, Harmonizome dataset GO Molecular Function Annotations 2025

Interacting selectively and non-covalently with single-stranded DNA. (Gene Ontology, GO_0003697)

Link: http://amigo.geneontology.org/amigo/term/GO:0003697
Set type: molecular function
Association: gene-molecular function associations from curated gene annotations
Measurement: association by literature curation

Genes (98):
- APTX (aprataxin)
- BIVM (basic, immunoglobulin-like variable motif containing)
- BLM (BLM RecQ like helicase)
- BRCA2 (BRCA2 DNA repair associated)
- C19orf33 (chromosome 19 open reading frame 33)
- CDC45 (cell division cycle 45)
- CRY2 (cryptochrome circadian regulator 2)
- CTC1 (CST telomere replication complex component 1)
- DDX11 (DEAD/H-box helicase 11)
- DHX36 (DEAH-box helicase 36)
- DHX9 (DExH-box helicase 9)
- ERCC1 (ERCC excision repair 1, endonuclease non-catalytic subunit)
- ERCC4 (ERCC excision repair 4, endonuclease catalytic subunit)
- ERCC5 (ERCC excision repair 5, endonuclease)
- FAM111A (FAM111 trypsin like peptidase A)
- FBH1 (F-box DNA helicase 1)
- FUBP1 (far upstream element binding protein 1)
- FUBP3 (far upstream element binding protein 3)
- HID1 (HID1 domain containing)
- HMCES (5-hydroxymethylcytosine binding, ES cell specific)
- HMGB1 (high mobility group box 1)
- HMGB2 (high mobility group box 2)
- HNRNPA1 (heterogeneous nuclear ribonucleoprotein A1)
- HNRNPDL (heterogeneous nuclear ribonucleoprotein D like)
- HNRNPU (heterogeneous nuclear ribonucleoprotein U)
- HROB (homologous recombination factor with OB-fold)
- HSPD1 (heat shock protein family D (Hsp60) member 1)
- IGHMBP2 (immunoglobulin mu DNA binding protein 2)
- JCHAIN (joining chain of multimeric IgA and IgM)
- LONP1 (lon peptidase 1, mitochondrial)
- MAPT (microtubule associated protein tau)
- MCM10 (minichromosome maintenance 10 replication initiation factor)
- MCM3 (minichromosome maintenance complex component 3)
- MCM4 (minichromosome maintenance complex component 4)
- MCM5 (minichromosome maintenance complex component 5)
- MCM6 (minichromosome maintenance complex component 6)
- MCM7 (minichromosome maintenance complex component 7)
- MCM8 (minichromosome maintenance 8 homologous recombination repair factor)
- MCM9 (minichromosome maintenance 9 homologous recombination repair factor)
- MEIOB (meiosis specific with OB-fold)
- MLH1 (mutL homolog 1)
- MMS22L (MMS22 like, DNA repair protein)
- MSH2 (mutS homolog 2)
- MSH3 (mutS homolog 3)
- NABP1 (nucleic acid binding protein 1)
- NABP2 (nucleic acid binding protein 2)
- NEIL3 (nei like DNA glycosylase 3)
- NUCKS1 (nuclear casein kinase and cyclin dependent kinase substrate 1)
- PARK7 (Parkinsonism associated deglycase)
- PCBP1 (poly(rC) binding protein 1)
- PCBP2 (poly(rC) binding protein 2)
- PMS2 (PMS1 homolog 2, mismatch repair system component)
- POLA1 (DNA polymerase alpha 1, catalytic subunit)
- POLR1A (RNA polymerase I subunit A)
- POLR1B (RNA polymerase I subunit B)
- POLR2G (RNA polymerase II subunit G)
- POLR2H (RNA polymerase II, I and III subunit H)
- POLR3C (RNA polymerase III subunit C)
- POT1 (protection of telomeres 1)
- POU4F1 (POU class 4 homeobox 1)
- PURA (purine rich element binding protein A)
- PURB (purine rich element binding protein B)
- RAD23A (RAD23 nucleotide excision repair protein A)
- RAD23B (RAD23 nucleotide excision repair protein B)
- RAD51 (RAD51 recombinase)
- RAD51AP1 (RAD51 associated protein 1)
- RAD51B (RAD51 paralog B)
- RAD51D (RAD51 paralog D)
- RAD52 (RAD52 DNA repair protein)
- RADX (RPA1 related single stranded DNA binding protein, X-linked)
- RBMS1 (RNA binding motif single stranded interacting protein 1)
- RECQL (RecQ like helicase)
- RECQL4 (RecQ like helicase 4)
- REXO4 (RNA exonuclease 4)
- RNF138 (ring finger protein 138)
- RPA3 (replication protein A3)
- RPA4 (replication protein A4)
- RTF1 (RTF1 homolog, Paf1/RNA polymerase II complex component)
- SAMHD1 (SAM and HD domain containing deoxynucleoside triphosphate triphosphohydrolase 1)
- SETMAR (SET and mariner transposase domain methyltransferase)
- SHOC1 (shortage in chiasmata 1)
- SMC5 (structural maintenance of chromosomes 5)
- SMC6 (structural maintenance of chromosomes 6)
- SPRTN (SprT-like N-terminal domain)
- SSBP1 (single stranded DNA binding protein 1)
- SSBP2 (single stranded DNA binding protein 2)
- STN1 (STN1 subunit of CST complex)
- SUB1 (SUB1 regulator of transcription)
- SWSAP1 (SWIM-type zinc finger 7 associated protein 1)
- TDP1 (tyrosyl-DNA phosphodiesterase 1)
- TDP2 (tyrosyl-DNA phosphodiesterase 2)
- TOP1 (DNA topoisomerase I)
- TOP3A (DNA topoisomerase III alpha)
- TREX1 (three prime repair exonuclease 1)
- TWNK (twinkle mtDNA helicase)
- WBP11 (WW domain binding protein 11)
- WDR48 (WD repeat domain 48)
- XPC (XPC complex subunit, DNA damage recognition and repair factor)
